Rhynchomys isarogensis: curated Gene Ontology annotations
Source: UniProt-GOA
Evidence codes: ISS sequence or structural similarity

cytochrome-c oxidase activity (molecular function, GO:0004129)
- MT-CO2 (Cytochrome c oxidase subunit 2): enables, ISS; contributes to, ISS

mitochondrial inner membrane (cellular component, GO:0005743)
- MT-CYB (Cytochrome b): located in, ISS
- MT-CO2: located in, ISS

respiratory chain complex IV (cellular component, GO:0045277)
- MT-CO2: part of, ISS
